# regulation of circadian sleep/wake cycle, sleep

Organism: Macaca mulatta
Source: Gene Ontology annotations
Aspect: biological process
Evidence codes: IBA biological aspect of ancestor; IEA electronic annotation; ISS sequence or structural similarity

Any process that modulates the frequency, rate or extent of sleep; a readily reversible state of reduced awareness and metabolic activity that occurs periodically in many animals.

Genes annotated directly (5):
- ADA (adenosine deaminase): involved in, IBA
- ADRB1 (adrenoceptor beta 1): involved in, IEA; ISS
- FXR1 (FMR1 autosomal homolog 1): involved in, IEA
- PER3 (period circadian regulator 3): involved in, IEA
- PTGDS (prostaglandin D2 synthase): involved in, IEA

Further genes annotated to more specific terms (1):
KCNA2

Identifier: GO:0045187
Synonyms: regulation of sleep
Parent terms: is a regulation of circadian sleep/wake cycle
Regulates: regulates circadian sleep/wake cycle, sleep
Child terms with annotated genes: regulation of circadian sleep/wake cycle, non-REM sleep (1)
